Organism: Drosophila melanogaster
Source: Gene Ontology annotations
Aspect: biological process
Evidence codes: ISS sequence or structural similarity

Genes annotated directly (1):
- RhoGAP100F: involved in, ISS

GO term: activation of GTPase activity
Any process that initiates the activity of an inactive GTPase through the replacement of GDP by GTP.
Identifier: GO:0090630
Parent terms: is a positive regulation of GTPase activity
